Gene list: ATP-dependent microtubule motor activity, plus-end-directed (GO:0008574)
Species: Danio rerio
Database: FishEnrichr library GO Molecular Function 2018
Set type: genes annotated to a Gene Ontology molecular function

Genes (27):
- dync1i2a (dynein, cytoplasmic 1, intermediate chain 2a)
- dynll1 (dynein, light chain, LC8-type 1)
- dync1i2b (dynein, cytoplasmic 1, intermediate chain 2b)
- kif16bb (kinesin family member 16Bb)
- kif19 (kinesin family member 19)
- dync1i1
- dnal4b (dynein, axonemal, light chain 4b)
- kif11 (kinesin family member 11)
- dync2i2 (dynein 2 intermediate chain 2)
- kif5c (kinesin family member 5C)
- si:dkey-26i13
- kif5ab (kinesin family member 5A, b)
- kif1aa (kinesin family member 1Aa)
- dnai2a (dynein, axonemal, intermediate chain 2a)
- dnai4 (dynein axonemal intermediate chain 4)
- stard9 (StAR-related lipid transfer (START) domain containing 9)
- dync2i1 (dynein 2 intermediate chain 1)
- kif1b (kinesin family member 1B)
- kif16ba (kinesin family member 16Ba)
- kif5aa (kinesin family member 5A, a)
- kif18a (kinesin family member 18A)
- dnai2b (dynein, axonemal, intermediate chain 2b)
- dnai1.1 (dynein, axonemal, intermediate chain 1, paralog 1)
- dnal4a (dynein, axonemal, light chain 4a)
- kif17 (kinesin family member 17)
- kif1ab (kinesin family member 1Ab)
- kif1c
